GO0008624 induction of apoptosis by extracellular signals
Homo sapiens, miEAA, miRWalk GO mature

microRNAs (131):
hsa-let-7a-5p, hsa-let-7b-5p, hsa-let-7c-5p, hsa-let-7e-5p, hsa-let-7g-3p, hsa-miR-1-3p, hsa-miR-100-5p, hsa-miR-101-3p, hsa-miR-103a-3p, hsa-miR-106a-5p, hsa-miR-106b-5p, hsa-miR-107, hsa-miR-10a-5p, hsa-miR-10b-5p, hsa-miR-122-5p, hsa-miR-1225-3p, hsa-miR-124-3p, hsa-miR-125a-5p, hsa-miR-125b-5p, hsa-miR-128-3p, hsa-miR-1287-5p, hsa-miR-1296-5p, hsa-miR-130b-3p, hsa-miR-132-3p, hsa-miR-133a-3p,
hsa-miR-138-5p, hsa-miR-140-3p, hsa-miR-142-3p, hsa-miR-145-5p, hsa-miR-146a-5p, hsa-miR-146b-5p, hsa-miR-148b-3p, hsa-miR-148b-5p, hsa-miR-149-5p, hsa-miR-151a-3p, hsa-miR-155-5p, hsa-miR-15b-5p, hsa-miR-16-5p, hsa-miR-17-3p, hsa-miR-17-5p, hsa-miR-181a-5p, hsa-miR-181b-5p, hsa-miR-183-5p, hsa-miR-185-5p, hsa-miR-186-5p, hsa-miR-18a-3p, hsa-miR-18a-5p, hsa-miR-192-5p, hsa-miR-193b-3p, hsa-miR-194-5p,
hsa-miR-195-5p, hsa-miR-196a-5p, hsa-miR-197-3p, hsa-miR-199a-5p, hsa-miR-19a-3p, hsa-miR-19b-1-5p, hsa-miR-19b-3p, hsa-miR-203a-3p, hsa-miR-20a-5p, hsa-miR-21-5p, hsa-miR-210-3p, hsa-miR-214-3p, hsa-miR-215-5p, hsa-miR-221-3p, hsa-miR-222-3p, hsa-miR-23b-3p, hsa-miR-24-2-5p, hsa-miR-24-3p, hsa-miR-25-3p, hsa-miR-26a-5p, hsa-miR-26b-5p, hsa-miR-27a-3p, hsa-miR-27b-3p, hsa-miR-296-3p, hsa-miR-296-5p,
hsa-miR-30a-3p, hsa-miR-30a-5p, hsa-miR-30b-5p, hsa-miR-30c-5p, hsa-miR-30d-5p, hsa-miR-30e-3p, hsa-miR-31-5p, hsa-miR-32-5p, hsa-miR-320a-3p, hsa-miR-320b, hsa-miR-324-3p, hsa-miR-324-5p, hsa-miR-330-3p, hsa-miR-330-5p, hsa-miR-331-3p, hsa-miR-335-5p, hsa-miR-339-5p, hsa-miR-33a-5p, hsa-miR-340-5p, hsa-miR-346, hsa-miR-34a-5p, hsa-miR-34b-5p, hsa-miR-34c-5p, hsa-miR-365a-3p, hsa-miR-373-3p,
hsa-miR-375-3p, hsa-miR-378a-3p, hsa-miR-421, hsa-miR-423-3p, hsa-miR-423-5p, hsa-miR-424-5p, hsa-miR-484, hsa-miR-494-3p, hsa-miR-504-5p, hsa-miR-505-3p, hsa-miR-512-3p, hsa-miR-562, hsa-miR-598-3p, hsa-miR-615-3p, hsa-miR-652-3p, hsa-miR-7-5p, hsa-miR-744-5p, hsa-miR-760, hsa-miR-769-3p, hsa-miR-769-5p, hsa-miR-877-3p, hsa-miR-877-5p, hsa-miR-9-5p, hsa-miR-92a-1-5p, hsa-miR-92a-3p,
hsa-miR-92b-3p, hsa-miR-93-3p, hsa-miR-940, hsa-miR-96-5p, hsa-miR-98-5p, hsa-miR-99a-5p
